Disease: craniofacial-deafness-hand syndrome
Species: Drosophila melanogaster
Database: Alliance of Genome Resources disease annotations
Description: A syndrome characterized by a flat facial profile, hypertelorism, a hypoplastic nose with slitlike nares, and sensorineural hearing loss that has material basis in heterozygous mutation in the PAX3 gene on chromosome 2q36.1.
Identifier: DOID:0111336
Synonyms: CDHS; Sommer-Young-Wee-Frye syndrome
Parent terms: is a autosomal dominant disease; is a sensorineural hearing loss; is a syndrome; is a Multiple Abnormalities; is a Craniofacial Abnormalities
Evidence codes: IEA electronic annotation

Associated genes (3):
- gsb (gooseberry): implicated via orthology, IEA based on PAX3 (Hsa)
- prd (paired): implicated via orthology, IEA based on PAX3 (Hsa)
- gsb-n (gooseberry-neuro): implicated via orthology, IEA based on PAX3 (Hsa)
